Organism: Dictyostelium discoideum
Source: Gene Ontology annotations
Aspect: biological process
Further genes annotated only to more specific terms: 682
Evidence codes: IEA electronic annotation

Genes annotated directly (2):
- lis1 (WD40 repeat-containing protein): involved in, IEA
- ubpA (UBP-type zinc finger-containing protein): involved in, IEA

GO term: cell communication
Any process that mediates interactions between a cell and its surroundings. Encompasses interactions such as signaling or attachment between one cell and another cell, between a cell and an extracellular matrix, or between a cell and any other aspect of its environment.
Identifier: GO:0007154
Parent terms: is a cellular process
Child terms with annotated genes: signal transduction (671); cell-cell signaling (34)
